Gene list: PMC9327741-Table 1.xlsx-Table S5 DOWN By IL-6-Unnamed 2
Species: Homo sapiens
Database: Enrichr library Rummagene signatures
Study: PMC9327741
Set type: gene sets mined from supplementary tables of open-access papers
Resource: https://rummagene.com/

Labelled down (11):
- KLF3 (KLF transcription factor 3)
- CD79A (CD79a molecule)
- SMIM14 (small integral membrane protein 14)
- WNT7A (Wnt family member 7A)
- CD82 (CD82 molecule)
- VSIR (V-set immunoregulatory receptor)
- ANXA6 (annexin A6)
- SLAMF1 (signaling lymphocytic activation molecule family member 1)
- ABTB3 (ankyrin repeat and BTB domain containing 3)
- AQP3 (aquaporin 3 (Gill blood group))
- ALOX5AP (arachidonate 5-lipoxygenase activating protein)
